Organism: Xenopus tropicalis
Source: Gene Ontology annotations
Aspect: molecular function
Evidence codes: IBA biological aspect of ancestor

Genes annotated directly (3):
- mcoln1 (mucolipin TRP cation channel 1): enables, IBA
- mcoln2 (mucolipin TRP cation channel 2): enables, IBA
- mcoln3 (mucolipin TRP cation channel 3): enables, IBA

GO term: NAADP-sensitive calcium-release channel activity
Enables the transmembrane transfer of a calcium ion by a channel that opens when nicotinic acid adenine dinucleotide phosphate (NAADP) has been bound by the channel complex or one of its constituent parts.
Identifier: GO:0072345
Parent terms: is a intracellularly gated calcium channel activity
